Term: ICD10:F5
Species: Homo sapiens
Database: DISEASES (Jensen lab), knowledge channel; confidence from 1 to 5

Genes annotated directly: confidence 5, MedlinePlus (8):
CHKB CPT1B HLA-DQA1 HLA-DQB1 HLA-DRB1 P2RY11 TNF TNFRSF1B
